Compound: Trametinib
Species: Homo sapiens
Database: DSigDB
Evidence: kinase inhibitor profiling, FDA panel

Targets (3):
- MAP2K1 (mitogen-activated protein kinase kinase 1): 1.05522% of control activity at 1uM
- MAP2K2 (mitogen-activated protein kinase kinase 2): 2.50873% of control activity at 1uM
- MAP3K1 (mitogen-activated protein kinase kinase kinase 1): 0.991314% of control activity at 1uM
